microRNA set: regulation of DNA replication origin binding (GO:1902595)
Species: Rattus norvegicus
Database: miEAA, GO Annotations indirect mature

microRNAs (1):
rno-miR-350
